Organism: Homo sapiens
Source: Enrichr library Rummagene signatures
Set type: gene sets mined from supplementary tables of open-access papers
Resource: https://rummagene.com/

Labelled down (23):
PCSK9, HMGCS2, TMEM150B, CREBRF, DDIT3, IFITM10, BTG2, FOXO4, DUSP1, TNFSF10, PDE1A, FAXDC2, SLC15A1, ACSM2B, SERPINC1, ADHFE1, SAT2, JUN, CDH1, GPR37, ERP27, PCK1, ACSM2A

Gene list: PMC8830041-12985 2022 1753 MOESM2 ESM.docx-1-Top 50 Down-Regulated Genes 3
Study: PMC8830041
